Organism: Rattus norvegicus
Source: Gene Ontology annotations
Aspect: biological process
Evidence codes: IEP expression pattern

Genes annotated directly (1):
- Xrn1 (5'-3' exoribonuclease 1): involved in, IEP PMID:25736288

GO term: cellular response to puromycin
Any process that results in a change in state or activity of a cell (in terms of movement, secretion, enzyme production, gene expression, etc.) as a result of a puromycin stimulus.
Identifier: GO:1905795
Synonyms: cellular response to 3'-deoxy-N,N-dimethyl-3'-(O-methyl-L-tyrosinamido)adenosine
Parent terms: is a cellular response to nitrogen compound; is a cellular response to oxygen-containing compound; is a response to puromycin
